GO term: Delta24(24-1) sterol reductase activity
Species: Homo sapiens
Database: Gene Ontology annotations
Description: Catalysis of the reaction: ergosterol + NADP+ = ergosta-5,7,22,24(24(1))-tetraen-3beta-ol + H+ + NADPH.
Identifier: GO:0000246
Synonyms: D24(24-1)-sterol reductase activity; sterol delta-24(28) methylene reductase activity; sterol delta-24(28) reductase activity
Parent terms: is a oxidoreductase activity, acting on the CH-CH group of donors, NAD or NADP as acceptor
Aspect: molecular function
Evidence codes: IBA biological aspect of ancestor; IMP mutant phenotype

Genes annotated directly (1):
- DHCR24 (24-dehydrocholesterol reductase): enables, IMP PMID:11519011; IBA
